M14.20 Gene transcription
Homo sapiens, BloodGen3 blood transcription modules

Module aggregate: A1
Method: co-expression across 16 blood transcriptome conditions

Genes (24):
- ACTL6A (actin like 6A)
- COG2 (component of oligomeric golgi complex 2)
- CRYZ (crystallin zeta)
- CWC27 (CWC27 spliceosome associated cyclophilin)
- CYP20A1 (cytochrome P450 family 20 subfamily A member 1)
- DYNLT2B (dynein light chain Tctex-type 2B)
- FLNB (filamin B)
- FTSJ1 (FtsJ RNA 2'-O-methyltransferase 1)
- GPX7 (glutathione peroxidase 7)
- HDDC3 (HD domain containing 3)
- LGTN (ligatin)
- LOC642755
- HS.579530
- NAXE (NAD(P)HX epimerase)
- NDUFAF2 (NADH:ubiquinone oxidoreductase complex assembly factor 2)
- NHP2 (NHP2 ribonucleoprotein)
- NPM3 (nucleophosmin/nucleoplasmin 3)
- RBM12 (RNA binding motif protein 12)
- SCOC (short coiled-coil protein)
- SERF1B (small EDRK-rich factor 1B)
- SHPK (sedoheptulokinase)
- SIGIRR (single Ig and TIR domain containing)
- SMARCE1 (SWI/SNF related BAF chromatin remodeling complex subunit E1)
- THYN1 (thymocyte nuclear protein 1)
